Organism: Homo sapiens
Source: GeneSigDB
Tissue: Lung not cancer
Study organism: Human
Platform: affy_Hu6800
Source paper: PMID 11694447, Table11

Genes (3):
- DUSP5 (dual specificity phosphatase 5)
- LCP2 (lymphocyte cytosolic protein 2)
- PIM1 (Pim-1 proto-oncogene, serine/threonine kinase)

Signature: Lung_not_cancer_Temple01_4genes
Table 1. The genes regulated by IL-5 in both the primary eosinophil and TF1.8 genomics experiments
